Gene set: prolonged estrus
Species: Mus musculus (genes given as human orthologs)
Database: Harmonizome dataset MPO Gene-Phenotype Associations
Description: increase in the length of the estrous phase of the estrous cycle in female animals (Mammalian Phenotype Ontology, MP_0009017)
Link: http://www.informatics.jax.org/searches/Phat.cgi?id=MP:0009017
Set type: phenotype
Association: gene-phenotype associations from phenotyping studies of knockout mice
Measurement: association by various assays depending on phenotype

Genes (11):
- CLOCK (clock circadian regulator)
- LEP (leptin)
- GPR149 (G protein-coupled receptor 149)
- GNRHR (gonadotropin releasing hormone receptor)
- PRL (prolactin)
- GABBR1 (gamma-aminobutyric acid type B receptor subunit 1)
- CDKN1B (cyclin dependent kinase inhibitor 1B)
- RORA (RAR related orphan receptor A)
- DDX20 (DEAD-box helicase 20)
- TNF (tumor necrosis factor)
- SRY (sex determining region Y)
